regulation of interleukin-1 beta secretion
Homo sapiens, miEAA, miRPathDB GO Biological process mature

microRNAs (1):
hsa-miR-223-3p
